Phenotype: Renal transitional cell carcinoma
Species: Homo sapiens
Database: Human Phenotype Ontology gene annotations
Description: A malignant tumor that arises from the transitional (urothelial) epithelial cells lining the urinary tract from the renal calyces to the ureteral orifice.
Identifier: HP:0030409
Synonyms: renal TCC; Renal urothelial carcinoma; Transitional renal cell carcinoma
Parent terms: is a Renal neoplasm

Genes with this phenotype in their diseases (1):
- HRAS (HRas proto-oncogene, GTPase): Phakomatosis pigmentokeratotica (ORPHA:2874, very rare)
